Organism: Schizosaccharomyces pombe
Source: PomBase single-locus phenotype annotations

Genes whose perturbation gives this phenotype (6):
- pab1 (serine/threonine protein phosphatase PP2A regulatory subunit B-55 Pab1): pab1+ (wild_type, Overexpression, Western blot assay) PMID:27398807; pab1-1 (amino_acid_insertion, Not assayed or wild type, Western blot assay) PMID:27398807
- pli1 (SUMO E3 ligase Pli1): pli1+ (wild_type, Overexpression, Western blot assay) PMID:26221037
- rad60 (DNA repair protein, SUMO-related Rad60): rad60-E380R (amino_acid_mutation, Not assayed or wild type, Western blot assay) PMID:21444718
- rpn10 (proteasome regulatory particle base subunit RPN10): rpn10delta (deletion, Western blot assay) PMID:38917328
- slx8 (SUMO-targeted ubiquitin-protein ligase E3 Slx8): slx8-29 (unknown, Not assayed or wild type, gel electrophoresis) PMID:41330900; slx8-29 (unknown, Not assayed or wild type, Western blot assay) PMID:27398807; slx8-29 (unknown, Not assayed or wild type, Western blot assay) PMID:22730331; 1 more
- ulp2 (SUMO deconjugating cysteine peptidase Ulp2): ulp2delta (deletion, Western blot assay) PMID:26221037

Phenotype: increased cellular HMW SUMO conjugate level
A cell phenotype observed in the vegetative growth phase of the life cycle in which the amount of protein having high molecular mass due to polySUMO conjugation is greater than normal.
Identifier: FYPO:0005629
Synonyms: accumulation of high molecular mass SUMO conjugates; accumulation of high molecular weight SUMO conjugates; accumulation of HMW SUMO conjugates; increased cellular high molecular mass SUMO conjugate level during vegetative growth; increased cellular high molecular weight SUMO conjugate level during vegetative growth; increased cellular HMW SUMO conjugate level during vegetative growth
Parent terms: is a increased protein level during vegetative growth
